# mmu-miR-500-5p

Organism: Mus musculus
Source: DIANA-TarBase v9

Targets supported by HITS-CLIP (1):
- Fancb (Fanconi anemia, complementation group B)
